Organism: Mus musculus
Source: Alliance of Genome Resources curated wild-type expression
Aspect: anatomical structure

Genes expressed here (50):
- Amfr (autocrine motility factor receptor): (TS28, RT-PCR) PMID:19539053
- Arf6 (ARF GTPase 6): (TS28, RNA in situ) PMID:21069828
- B4galt2 (UDP-Gal:betaGlcNAc beta 1,4- galactosyltransferase, polypeptide 2): (TS28, RT-PCR) PMID:19539053
- Bbs7 (Bardet-Biedl syndrome 7): (TS28, RT-PCR) PMID:19539053
- Bsg (basigin): (TS28, RNA in situ) PMID:9559645
- Camta1 (calmodulin binding transcription activator 1): (TS28, RT-PCR) PMID:19539053
- Cdc25c (cell division cycle 25C): (TS28, RNA in situ) PMID:7601309
- Cpt1b (carnitine palmitoyltransferase 1b, muscle): (TS28, RT-PCR) PMID:20686180
- Cyp19a1 (cytochrome P450, family 19, subfamily a, polypeptide 1): (TS28, RT-PCR) PMID:11226072
- Elavl2 (ELAV like RNA binding protein 2): (TS28, RT-PCR) PMID:19539053
- Esr1 (estrogen receptor 1 (alpha)): (TS28, RT-PCR) PMID:10426580; (TS28, RT-PCR) PMID:1472372
- Esr2 (estrogen receptor 2 (beta)): (TS28, RT-PCR) PMID:10426580
- Folr1 (folate receptor alpha): (TS28, RT-PCR) PMID:23904512
- Foxl2 (forkhead box L2): (TS28, RNA in situ) PMID:15059956
- Fshr (follicle stimulating hormone receptor): (TS28, RT-PCR) PMID:18753614
- Gtf2a1 (general transcription factor II A, 1): (TS28, RT-PCR) PMID:16412700
- Gtf2a1l (general transcription factor IIA, 1-like): (TS28, RT-PCR) PMID:16412700
- H2az1 (H2A.Z variant histone 1): (TS28, RT-PCR) PMID:23904512
- Lep (leptin): (TS28, western) PMID:9464852
- Lrrc17 (leucine rich repeat containing 17): (TS28, RT-PCR) PMID:19539053
- Mpg (N-methylpurine-DNA glycosylase): (TS28, RT-PCR) PMID:7589805
- Ncoa2 (nuclear receptor coactivator 2): (TS28, RT-PCR) PMID:19539053
- Nlrp2 (NLR family, pyrin domain containing 2): (TS28, RT-PCR) PMID:22295082; (TS28, immunohistochemistry) PMID:22295082
- Ocln (occludin): (TS28, RT-PCR) PMID:10648241
- Prlr (prolactin receptor): (TS28, RT-PCR) PMID:15820039
- Rab23 (RAB23, member RAS oncogene family): (TS28, RT-PCR) PMID:19539053
- Rhbdf1 (rhomboid 5 homolog 1): (TS28, RT-PCR) PMID:7589805
- Rnf24 (ring finger protein 24): (TS28, RT-PCR) PMID:19539053
- Rpl19 (ribosomal protein L19): (TS28, RT-PCR) PMID:10426580
- Sebox (SEBOX homeobox): (TS28, RT-PCR) PMID:18753614
- Slc19a1 (solute carrier family 19 (folate transporter), member 1): (TS28, RT-PCR) PMID:23904512
- Slc39a10 (solute carrier family 39 (zinc transporter), member 10): (TS28, RT-PCR) PMID:19539053
- Slc46a1 (solute carrier family 46, member 1): (TS28, RT-PCR) PMID:23904512
- Slc6a19 (solute carrier family 6 (neurotransmitter transporter), member 19): (TS28, immunohistochemistry) PMID:36611813
- Slc6a4 (solute carrier family 6 (neurotransmitter transporter, serotonin), member 4): (TS28, RT-PCR) PMID:15858217; (TS28, immunohistochemistry) PMID:15858217; 1 more
- Slc7a6 (solute carrier family 7 (cationic amino acid transporter, y+ system), member 6): (TS28, RT-PCR) PMID:37669129
- Stat3 (signal transducer and activator of transcription 3): (TS28, western) PMID:9464852
- Tbp (TATA box binding protein): (TS28, RT-PCR) PMID:16412700
- Tbpl1 (TATA box binding protein-like 1): (TS28, RT-PCR) PMID:16412700
- Tbpl2 (TATA box binding protein like 2): (TS28, RT-PCR) PMID:16412700
- Tgfbr3 (transforming growth factor, beta receptor III): (TS28, RT-PCR) PMID:19539053
- Tjp1 (tight junction protein 1): (TS28, RT-PCR) PMID:9169849
- Tlr2 (toll-like receptor 2): (TS28, immunohistochemistry) PMID:21385270
- Tlr4 (toll-like receptor 4): (TS28, immunohistochemistry) PMID:21385270
- Tph1 (tryptophan hydroxylase 1): (TS28, western) PMID:15858217; (TS28, RT-PCR) PMID:15858217
- Trim25 (tripartite motif-containing 25): (TS28, RT-PCR) PMID:10426580
- Unc5c (unc-5 netrin receptor C): (TS28, RT-PCR) PMID:19539053
- Upf1 (UPF1 RNA helicase and ATPase): (TS28, RT-PCR) PMID:11152657
- Yap1 (yes-associated protein 1): (TS28, immunohistochemistry) PMID:26985001
- Zfp69 (zinc finger protein 69): (TS28, RT-PCR) PMID:19539053

Structure: cumulus oophorus
Identifier: EMAPA:35267
Parent terms: part of ovary stratum granulosum
